PPIL1 (Homo sapiens): relations recorded in MSigDB transcription factor motif sets

PPIL1 has its expression controlled by ELK1; ETS1; ETV7.